Disease: Charcot-Marie-Tooth disease axonal type 2S
Species: Caenorhabditis elegans
Database: Alliance of Genome Resources disease annotations
Description: A Charcot-Marie-Tooth disease type 2 that has material basis in homozygous or compound heterozygous mutation in the IGHMBP2 gene on chromosome 11q13.
Identifier: DOID:0110171
Synonyms: autosomal recessive axonal Charcot-Marie-Tooth type 2S; CHARCOT-MARIE-TOOTH DISEASE, AXONAL, AUTOSOMAL RECESSIVE, TYPE 2S; Charcot-Marie-Tooth disease type 2S; Charcot-Marie-Tooth neuropathy, type 2S; CMT2S
Parent terms: is a Charcot-Marie-Tooth disease type 2; is a autosomal recessive disease
Evidence codes: IEA electronic annotation

Associated genes (2):
- eri-7 (Enhanced RNAI (RNA interference)): implicated via orthology, IEA based on HCS1 (Sce)
- Y106G6D.5 (Helicase ATP-binding domain-containing protein): implicated via orthology, IEA based on HCS1 (Sce), IGHMBP2 (Hsa), Ighmbp2 (Mmu)
